Organism: Mus musculus
Source: singleCellBase
Tissue: Hippocampus

Markers, PMID 32726626 (1):
Foxg1

Cell type: Forebrain, Hippocampus
Papers: In Vivo Chimeric Alzheimer Disease Modeling of Apolipoprotein E4 Toxicity in Human Neurons
